Organism: Bos taurus
Source: Gene Ontology annotations
Aspect: biological process
Evidence codes: IBA biological aspect of ancestor; IDA direct assay; IEA electronic annotation

Genes annotated directly (2):
- HOGA1 (4-hydroxy-2-oxoglutarate aldolase 1): involved in, IDA PMID:1587831; IBA; IEA
- AGXT2 (alanine--glyoxylate aminotransferase 2): involved in, IEA; IBA

GO term: glyoxylate catabolic process
The chemical reactions and pathways resulting in the breakdown of glyoxylate, the anion of glyoxylic acid, HOC-COOH.
Identifier: GO:0009436
Synonyms: glyoxylate breakdown; glyoxylate catabolism; glyoxylate degradation
Parent terms: is a aldehyde catabolic process; is a glyoxylate metabolic process; is a monocarboxylic acid catabolic process
